Gene list: autophagy increased WBPhenotype:0002282
Species: Caenorhabditis elegans
Database: WormEnrichr library RNAi Phenotypes WormBase 2018
Set type: genes associated with a phenotype

Genes (12):
daf-16, daf-2, dlc-1, dut-1, hgrs-1, pha-4, rab-5, rabx-5, rme-6, skn-1, sphk-1, vps-34
